Rab GTPase binding (GO:0017137)
Caenorhabditis elegans, WormEnrichr library GO Molecular Function GeneRIF Predicted zscore

Set type: genes predicted for the term from their co-expression with genes already linked to it

Genes (200):
lin-14 clh-2 ubc-17 glc-3 T28D6.5 ndrr-2 lev-10 gpcp-1 unc-10 mig-39 tpa-1 miz-1 jac-1 F54G2.1 Y43F8C.3 rpy-1 F21D12.3 unc-70 klp-4 mfsd-6 dop-2 klc-2 cest-19 M02E1.1 F53C3.5
gbb-1 tba-5 pll-1 unc-9 jph-1 gar-2 T04C9.1 mapk-15 pdfr-1 lgc-39 cab-1 trk-1 pkc-1 Y64G10A.7 dmsr-8 rimb-1 pde-3 egl-8 ckr-2 daf-19 nca-2 ncx-4 plx-2 unc-53 unc-73
C26D10.6 cpna-5 jnk-1 bug-1 zoo-1 marc-5 nep-11 nep-21 unc-64 magi-1 ilcr-1 unc-80 aex-3 ZK265.7 nrsn-1 B0198.3 nhr-1 sipa-1 dgk-5 glb-25 pde-4 unc-44 unc-104 rbc-1 frm-3
cfi-1 F28C1.3 dgk-1 DH11.5 T28D6.4 gpa-7 exc-5 toe-4 ctbp-1 cmk-1 exc-7 dep-1 fmil-1 K09F5.6 lad-2 ptp-3 dgk-3 mgl-3 madd-4 F54E4.3 rhgf-1 nlr-1 syg-1 unc-33 dop-5
atgp-1 camt-1 egl-10 trp-2 unc-14 abts-3 frm-8 madd-2 tbc-8 M03C11.1 lgc-56 H11E01.3 F28E10.1 unc-1 unc-13 max-1 daf-4 ccb-1 K05F1.6 kcnl-1 zfh-2 pitp-1 dyn-1 ptl-1 T12A7.2
cha-1 rpm-1 C03H5.6 wdfy-3 unc-7 gogo-1 egl-2 W03G11.4 tax-6 F10E7.9 inx-1 R04E5.8 amt-3 unc-36 mpz-1 unc-16 C29H12.6 unc-41 ZK287.1 VM106R.1 seb-3 Y54G2A.26 prhg-1 olrn-1 dkf-2
cdka-1 Y73F8A.5 plc-1 hif-1 F25F8.1 jip-1 sma-9 sul-2 syd-1 gfrl-1 unc-79 F20D6.8 twk-2 rgs-6 zag-1 F19C6.3 ida-1 spc-1 rig-3 qui-1 unc-103 rbf-1 slo-1 pde-1 tom-1
grk-2 dip-2 arcp-1 nrx-1 acy-2 K02A6.3 zfp-1 che-12 unc-18 eat-4 mgl-2 hda-4 sad-1 H10E21.5 lin-59 che-3 egl-19 F32B5.7 bam-2 ptp-1 unc-2 tyra-3 clip-1 daf-5 kvs-3
